GO term: positive regulation of tumor necrosis factor superfamily cytokine production
Species: Homo sapiens
Database: Gene Ontology annotations
Description: Any process that activates or increases the frequency, rate or extent of tumor necrosis factor superfamily cytokine production.
Identifier: GO:1903557
Synonyms: positive regulation of TNFSF cytokine production; up regulation of TNFSF cytokine production; up regulation of tumor necrosis factor superfamily cytokine production; up-regulation of TNFSF cytokine production; up-regulation of tumor necrosis factor superfamily cytokine production; upregulation of TNFSF cytokine production
Parent terms: is a positive regulation of cytokine production; is a regulation of tumor necrosis factor superfamily cytokine production
Regulates: positively regulates tumor necrosis factor superfamily cytokine production
Child terms with annotated genes: positive regulation of TRAIL production (2); positive regulation of tumor necrosis factor production (115); positive regulation of lymphotoxin A production (3); positive regulation of tumor necrosis factor (ligand) superfamily member 11 production (2)
Aspect: biological process
Evidence codes: IEA electronic annotation

Genes annotated directly (2):
- IL17A (interleukin 17A): involved in, IEA
- IL17F (interleukin 17F): involved in, IEA

Further genes annotated to more specific terms (117):
- ABCC8 (ATP binding cassette subfamily C member 8)
- ADAM10 (ADAM metallopeptidase domain 10)
- ADAM17 (ADAM metallopeptidase domain 17)
- ADAM8 (ADAM metallopeptidase domain 8)
- AGER (advanced glycosylation end-product specific receptor)
- AKAP12 (A-kinase anchoring protein 12)
- APP (amyloid beta precursor protein)
- ARFGEF2 (ARF guanine nucleotide exchange factor 2)
- ARHGEF2 (Rho/Rac guanine nucleotide exchange factor 2)
- ARID5A (AT-rich interaction domain 5A)
- AZU1 (azurocidin 1)
- BCL10 (BCL10 immune signaling adaptor)
- BTK (Bruton tyrosine kinase)
- C1QTNF4 (C1q and TNF related 4)
- CAMP (cathelicidin antimicrobial peptide)
- CCL19 (C-C motif chemokine ligand 19)
- CCL3 (C-C motif chemokine ligand 3)
- CCR2 (C-C motif chemokine receptor 2)
- CD14 (CD14 molecule)
- CD2 (CD2 molecule)
- CD86 (CD86 molecule)
- CLEC7A (C-type lectin domain containing 7A)
- CLU (clusterin)
- CYBA (cytochrome b-245 alpha chain)
- CYBB (cytochrome b-245 beta chain)
- DDT (D-dopachrome tautomerase)
- DHX9 (DExH-box helicase 9)
- EPHB2 (EPH receptor B2)
- FADD (Fas associated via death domain)
- FCGR1A (Fc gamma receptor Ia)
- FCGR1BP (Fc gamma receptor Ib, pseudogene)
- FCGR2A (Fc gamma receptor IIa)
- FCGR2B (Fc gamma receptor IIb)
- FCGR2C (Fc gamma receptor IIc (gene/pseudogene))
- FCGR3A (Fc gamma receptor IIIa)
- FRMD8 (FERM domain containing 8)
- FZD5 (frizzled class receptor 5)
- HAVCR2 (hepatitis A virus cellular receptor 2)
- HLA-E (major histocompatibility complex, class I, E)
- HMGB1 (high mobility group box 1)
- HMGB1P1 (high mobility group box 1 pseudogene 1)
- HSPB1 (heat shock protein family B (small) member 1)
- IFIH1 (interferon induced with helicase C domain 1)
- IFNG (interferon gamma)
- IFNGR1 (interferon gamma receptor 1)
- IL12B (interleukin 12B)
- IL1A (interleukin 1 alpha)
- IL23A (interleukin 23 subunit alpha)
- IL33 (interleukin 33)
- IL6 (interleukin 6)
- ISL1 (ISL LIM homeobox 1)
- JAK2 (Janus kinase 2)
- LBP (lipopolysaccharide binding protein)
- LEP (leptin)
- LGALS9 (galectin 9)
- LILRA2 (leukocyte immunoglobulin like receptor A2)
- LILRA5 (leukocyte immunoglobulin like receptor A5)
- LPL (lipoprotein lipase)
- LRRK2 (leucine rich repeat kinase 2)
- LY96 (lymphocyte antigen 96)
- MAVS (mitochondrial antiviral signaling protein)
- MIF (macrophage migration inhibitory factor)
- MIR144 (microRNA 144)
- MIR206 (microRNA 206)
- MIR27B (microRNA 27b)
- MIR657 (microRNA 657)
- MMP8 (matrix metallopeptidase 8)
- NOD1 (nucleotide binding oligomerization domain containing 1)
- NOD2 (nucleotide binding oligomerization domain containing 2)
- NRDC (nardilysin convertase)
- OAS1 (2'-5'-oligoadenylate synthetase 1)
- OAS2 (2'-5'-oligoadenylate synthetase 2)
- OAS3 (2'-5'-oligoadenylate synthetase 3)
- ORM1 (orosomucoid 1)
- ORM2 (orosomucoid 2)
- PF4 (platelet factor 4)
- PLCG2 (phospholipase C gamma 2)
- PSEN1 (presenilin 1)
- PSMA1 (proteasome 20S subunit alpha 1)
- PSMA2 (proteasome 20S subunit alpha 2)
- PSMA3 (proteasome 20S subunit alpha 3)
- PSMA4 (proteasome 20S subunit alpha 4)
- PSMA5 (proteasome 20S subunit alpha 5)
- PSMA6 (proteasome 20S subunit alpha 6)
- PSMA7 (proteasome 20S subunit alpha 7)
- PSMB1 (proteasome 20S subunit beta 1)
- PSMB10 (proteasome 20S subunit beta 10)
- PSMB2 (proteasome 20S subunit beta 2)
- PSMB3 (proteasome 20S subunit beta 3)
- PSMB4 (proteasome 20S subunit beta 4)
- PSMB8 (proteasome 20S subunit beta 8)
- PSMB9 (proteasome 20S subunit beta 9)
- PTPN11 (protein tyrosine phosphatase non-receptor type 11)
- PTPRC (protein tyrosine phosphatase receptor type C)
- PTPRJ (protein tyrosine phosphatase receptor type J)
- PYCARD (PYD and CARD domain containing)
- RIGI (RNA sensor RIG-I)
- RIPK1 (receptor interacting serine/threonine kinase 1)
- RIPK2 (receptor interacting serine/threonine kinase 2)
- SELENOK (selenoprotein K)
- SETD4 (SET domain containing 4)
- SPHK2 (sphingosine kinase 2)
- SPN (sialophorin)
- STAT3 (signal transducer and activator of transcription 3)
- SYK (spleen associated tyrosine kinase)
- TGFB1 (transforming growth factor beta 1)
- THBS1 (thrombospondin 1)
- TIRAP (TIR domain containing adaptor protein)
- TLR1 (toll like receptor 1)
- TLR2 (toll like receptor 2)
- TLR3 (toll like receptor 3)
- TLR4 (toll like receptor 4)
- TLR9 (toll like receptor 9)
- TNFRSF8 (TNF receptor superfamily member 8)
- TWIST1 (twist family bHLH transcription factor 1)
- TYROBP (transmembrane immune signaling adaptor TYROBP)
- WNT5A (Wnt family member 5A)
